Renal Artery Obstruction
Homo sapiens, Harmonizome dataset HuGE Navigator Gene-Phenotype Associations

Set type: phenotype
Association: gene-phenotype associations by automated GWAS curation
Measurement: genetic association by text-mining

Genes (11):
- IL6 (interleukin 6)
- IL2 (interleukin 2)
- NOS3 (nitric oxide synthase 3)
- AGTR1 (angiotensin II receptor type 1)
- MTHFR (methylenetetrahydrofolate reductase)
- AGT (angiotensinogen)
- SERPINE1 (serpin family E member 1)
- TNF (tumor necrosis factor)
- NPPB (natriuretic peptide B)
- IL10 (interleukin 10)
- ACE (angiotensin I converting enzyme)
